Organism: Homo sapiens
Source: Enrichr library Rummagene kinases
Set type: gene sets mined from supplementary tables of open-access papers
Resource: https://rummagene.com/

Genes (107):
ABCG1, ABHD3, ABLIM3, ACTB, ANKRD13D, ARL4C, BASP1, BATF, CCDC200, CCL18, CCL2, CCL3, CCL3L1, CCL3L3, CD14, CD28, CD38, CD55, CHST15, CLEC4G, CLEC7A, CLTA, CR1, CR1L, CRHBP,
CTSA, CTSB, CTSL, CTSV, CTSZ, CXCL17, DDX39A, DOK5, EEPD1, EIF4G3, ENPP2, ENTPD1, EXT1, FCER1G, FCGR3A, FCGR3B, FPR1, FPR2, FPR3, FSIP1, FTH1, G0S2, GLIPR2, GNA14, GNE,
GPD2, GPNMB, GPRC5C, HIF1A, HIVEP1, HIVEP3, HPS3, HS3ST2, IGSF6, IQSEC1, LILRA5, LRP1, LRRC4C, LYVE1, MARCO, METRNL, MKNK1, MKRN3, NAIP, NCF4, NEURL2, PAQR3, PCNX1, PDGFRB, PLEKHG6,
PLSCR1, PRDM6, PRKCA, PSAP, PTCHD4, RELT, RGS2, RHOU, S100A11, S100A4, S100A8, S100A9, SERPINB1, SLC2A14, SLC2A3, SLC31A1, SMPDL3A, SPTLC3, SREBF1, SRGAP3, STOML1, SV2B, TFRC, TGFBI, THBS1,
THEMIS2, TMC8, TMEM26, TPM4, TRPS1, VIM, WIPI1

Gene list: PMC9528698-NIHMS1835045-supplement-Supp Table 44 2.Xlsx-Control TTN-Gene TTN
Study: PMC9528698
